Organism: Rattus norvegicus
Source: Gene Ontology annotations
Aspect: biological process
Evidence codes: IEA electronic annotation; IMP mutant phenotype; ISO sequence orthology

Genes annotated directly (2):
- Plaur (plasminogen activator, urokinase receptor): involved in, IMP PMID:11798065
- Psapl1 (prosaposin-like 1): involved in, IEA

Genes annotated directly: acts upstream of or within, ISO (4):
Ar, Ctnnb1, Psap, Stat5a

Further genes annotated to more specific terms (9):
- Notch1 (notch receptor 1)
- Rxra (retinoid X receptor alpha)
- Tp63 (tumor protein p63)
- Esr2 (estrogen receptor 2)
- Foxa1 (forkhead box A1)
- Hoxb13 (homeo box B13)
- Wdr77 (WD repeat domain 77)
- Fem1b (fem-1 homolog B)
- Fgfr2 (fibroblast growth factor receptor 2)

GO term: epithelial cell differentiation involved in prostate gland development
The process in which a relatively unspecialized cell acquires specialized features of an epithelial cell of the prostate gland.
Identifier: GO:0060742
Parent terms: is a developmental process involved in reproduction; is a epithelial cell differentiation; part of prostate gland development
Child terms with annotated genes: secretory columnal luminar epithelial cell differentiation involved in prostate glandular acinus development (4); squamous basal epithelial stem cell differentiation involved in prostate gland acinus development (2); epithelial cell maturation involved in prostate gland development (4)
